# abnormally ruffled ventral fin margin

Organism: Xenopus laevis
Source: Xenbase phenotype annotations

Abnormal(ly) ruffled of ventral fin margin (Temporary definition).

Genes whose perturbation gives this phenotype (2):
- rbm38.L (RNA binding motif protein 38 L homeolog): mRNA injection PMID:22261149
- rbm38.S (RNA binding motif protein 38 S homeolog): mRNA injection PMID:22261149

Identifier: XPO:0115661
